CEREBELLAR DYSFUNCTION, IMPAIRED INTELLECTUAL DEVELOPMENT, AND HYPOGONADOTROPIC HYPOGONADISM
Homo sapiens, Rat Genome Database disease ontology annotations

This disease is characterized by delayed motor development, ataxia, severe progressive scoliosis, moderate to severe intellectual disability, and delayed sexual development.

Identifier: DOID:9003751
Synonyms: CDIDHH
Parent terms: is a scoliosis; is a intellectual disability; is a Developmental Disabilities
Evidence codes: IAGP association of genotype and phenotype

Genes annotated directly (1):
- PRDM13 (PR/SET domain 13): IAGP from ClinVar; IAGP from OMIM; IAGP from ClinVar PMID:25741868; 1 more
